Gene list: Hunger
Species: Homo sapiens
Database: Enrichr library DisGeNET
Set type: genes associated with a disease
Resource: https://www.disgenet.org

Genes (22):
- CD36 (CD36 molecule (CD36 blood group))
- FTO (FTO alpha-ketoglutarate dependent dioxygenase)
- NPY (neuropeptide Y)
- GCG (glucagon)
- SNAP25 (synaptosome associated protein 25)
- PPARG (peroxisome proliferator activated receptor gamma)
- PYY (peptide YY)
- LDLR (low density lipoprotein receptor)
- EBP (EBP cholestenol delta-isomerase)
- GNB3 (G protein subunit beta 3)
- TAS2R38 (taste 2 receptor member 38)
- MC4R (melanocortin 4 receptor)
- NMB (neuromedin B)
- NR3C1 (nuclear receptor subfamily 3 group C member 1)
- LEP (leptin)
- POMC (proopiomelanocortin)
- DNMT3B (DNA methyltransferase 3 beta)
- GHSR (growth hormone secretagogue receptor)
- MCHR2 (melanin concentrating hormone receptor 2)
- NUCB2 (nucleobindin 2)
- TP73 (tumor protein p73)
- ARHGAP24 (Rho GTPase activating protein 24)
